G1 to G0 transition
Mus musculus, Gene Ontology annotations

A cell cycle arrest process that results in arrest during G1 phase, whereupon the cell enters a specialized resting state known as G0 or quiescence.

Identifier: GO:0070314
Synonyms: establishment of cell quiescence; G1/G0 transition
Parent terms: is a cell cycle process
Child terms with annotated genes: G1 to G0 transition involved in cell differentiation (5)
Aspect: biological process
Evidence codes: IBA biological aspect of ancestor; IDA direct assay; IEA electronic annotation; IMP mutant phenotype; ISO sequence orthology

Genes annotated directly (7):
- Arnt (aryl hydrocarbon receptor nuclear translocator): involved in, ISO
- Cyp27b1 (cytochrome P450, family 27, subfamily b, polypeptide 1): involved in, IEA; ISO
- Ecrg4 (ECRG4 augurin precursor): acts upstream of or within, IDA PMID:20404145 | involved in, IBA
- Ezh2 (enhancer of zeste 2 polycomb repressive complex 2 subunit): acts upstream of or within, IMP (occurs in basal cell of epidermis) PMID:19303854
- Phgdh (3-phosphoglycerate dehydrogenase): acts upstream of or within, IMP PMID:19114063
- Rpl23 (ribosomal protein L23): acts upstream of positive effect, ISO
- Smpd3 (sphingomyelin phosphodiesterase 3, neutral): acts upstream of or within, IMP PMID:23046545

Genes annotated directly: acts upstream of negative effect, ISO (4):
- Strada (STE20-related kinase adaptor alpha)
- Wdr6 (WD repeat domain 6)
- Stk11 (serine/threonine kinase 11)
- Zbtb17 (zinc finger and BTB domain containing 17)

Further genes annotated to more specific terms (5):
- Gata6 (GATA binding protein 6)
- Zfp503 (zinc finger protein 503)
- Rnf112 (ring finger protein 112)
- Capn3 (calpain 3)
- Cdk5r1 (cyclin dependent kinase 5, regulatory subunit 1)
